Organism: Homo sapiens
Source: Gene Ontology annotations
Aspect: biological process
Evidence codes: IEA electronic annotation; ISS sequence or structural similarity

Genes annotated directly (4):
- CPLANE2 (ciliogenesis and planar polarity effector complex subunit 2): involved in, ISS
- STXBP1 (syntaxin binding protein 1): involved in, IEA
- SYT1 (synaptotagmin 1): involved in, IEA
- SYT4 (synaptotagmin 4): involved in, IEA

Further genes annotated to more specific terms (30):
- SYT5 (synaptotagmin 5)
- SYT3 (synaptotagmin 3)
- SYT11 (synaptotagmin 11)
- ANXA2P2 (annexin A2 pseudogene 2)
- RPH3AL (rabphilin 3A like (without C2 domains))
- C2CD5 (C2 calcium dependent domain containing 5)
- DOC2B (double C2 domain beta)
- ZNRF2 (zinc and ring finger 2)
- RIMBP2 (RIMS binding protein 2)
- CPLX1 (complexin 1)
- SYT13 (synaptotagmin 13)
- SYT2 (synaptotagmin 2)
- SYT9 (synaptotagmin 9)
- DOC2A (double C2 domain alpha)
- ZNRF1 (zinc and ring finger 1)
- RPH3A (rabphilin 3A)
- RAB3A (RAB3A, member RAS oncogene family)
- SPHK1 (sphingosine kinase 1)
- ANXA2 (annexin A2)
- ABCA3 (ATP binding cassette subfamily A member 3)
- ANXA1 (annexin A1)
- ANKRD27 (ankyrin repeat domain 27)
- CPLX4 (complexin 4)
- ABHD17A (abhydrolase domain containing 17A, depalmitoylase)
- CPLX3 (complexin 3)
- CPLX2 (complexin 2)
- SYT7 (synaptotagmin 7)
- PRRT2 (proline rich transmembrane protein 2)
- SYT8 (synaptotagmin 8)
- SNCA (synuclein alpha)

GO term: regulation of vesicle fusion
Any process that modulates the frequency, rate or extent of vesicle fusion.
Identifier: GO:0031338
Parent terms: is a regulation of organelle organization; is a regulation of vesicle-mediated transport
Regulates: regulates vesicle fusion
Child terms with annotated genes: negative regulation of vesicle fusion (3); positive regulation of vesicle fusion (23); regulation of synaptic vesicle fusion to presynaptic active zone membrane (21); regulation of endosomal vesicle fusion (1)
